# mitochondrial DNA depletion syndrome 2

Organism: Mus musculus
Source: Rat Genome Database disease ontology annotations
Evidence codes: IAGP association of genotype and phenotype; ISO sequence orthology

A mitochondrial DNA depletion syndrome that is characterized by childhood onset of muscle weakness associated with depletion of mtDNA in skeletal muscle, and has material basis in autosomal recessive inheritance of homozygous or compound heterozygous mutation in the mitochondrial thymidine kinase gene on chromosome 16q21.

Genes annotated directly (1):
- Tk2 (thymidine kinase 2, mitochondrial): IAGP from MouseDO; ISO from OMIM; ISO from ClinVar PMID:11687801

Identifier: DOID:0080120
Synonyms: mitochondrial DNA depletion myopathy, TK2-related; mitochondrial DNA depletion syndrome 2 (myopathic type); MTDPS2; TK2-related mitochondrial DNA depletion syndrome, myopathic form
Parent terms: is a autosomal recessive disease; is a Mitochondrial DNA Depletion Syndrome, Myopathic Form
